# Processing of Capped Intronless Pre-mRNA

Organism: Homo sapiens
Source: miEAA, miRPathDB Reactome mature

microRNAs (8):
hsa-miR-1-3p, hsa-miR-1293, hsa-miR-24-3p, hsa-miR-378a-3p, hsa-miR-4483, hsa-miR-4738-3p, hsa-miR-4766-5p, hsa-miR-92a-1-5p
